# GO0030276 clathrin binding

Organism: Mus musculus
Source: miEAA, miRWalk GO mature

microRNAs (19):
- mmu-let-7b-5p
- mmu-miR-124-3p
- mmu-miR-136-5p
- mmu-miR-149-5p
- mmu-miR-155-5p
- mmu-miR-15a-5p
- mmu-miR-17-5p
- mmu-miR-19b-3p
- mmu-miR-223-3p
- mmu-miR-24-3p
- mmu-miR-26a-5p
- mmu-miR-301b-3p
- mmu-miR-30e-5p
- mmu-miR-324-3p
- mmu-miR-34b-5p
- mmu-miR-362-5p
- mmu-miR-425-5p
- mmu-miR-758-3p
- mmu-miR-7b-5p
